Organism: Homo sapiens
Source: DGIdb

Targets (7):
- CYP1A2 (cytochrome P450 family 1 subfamily A member 2): DTC
- CYP2C19 (cytochrome P450 family 2 subfamily C member 19): DTC
- CYP2C9 (cytochrome P450 family 2 subfamily C member 9): inhibitor; DTC, GuideToPharmacology, TTD
- CYP2D6 (cytochrome P450 family 2 subfamily D member 6 (gene/pseudogene)): DTC
- CYP3A4 (cytochrome P450 family 3 subfamily A member 4): DTC
- HSD17B10 (hydroxysteroid 17-beta dehydrogenase 10): DTC
- NFKB1 (nuclear factor kappa B subunit 1): DTC

Compound: SULFAPHENAZOLE
